Organism: Homo sapiens
Source: miEAA, NPInter mature

microRNAs (1):
- hsa-miR-670-5p

microRNA set: NONHSAG002615
